Transcription factor: AT3G24120 (part 4 of 7)
Species: Arabidopsis thaliana
Database: AGRIS AtRegNet

DAP-seq targets, PMID 27203113, continued:
AT3G46911, AT3G46920, AT3G46930, AT3G46950, AT3G46960, AT3G46990, AT3G47020, AT3G47040, AT3G47070, AT3G47090, AT3G47110, AT3G47120, AT3G47130, AT3G47160, AT3G47170, AT3G47180, AT3G47190, AT3G47200, AT3G47210, AT3G47240, AT3G47250, AT3G47330, AT3G47341, AT3G47342, AT3G47380,
AT3G47400, AT3G47410, AT3G47510, AT3G47530, AT3G47550, AT3G47570, AT3G47580, AT3G47590, AT3G47610, AT3G47660, AT3G47800, AT3G47830, AT3G47836, AT3G47840, AT3G47850, AT3G47875, AT3G47920, AT3G47940, AT3G47980, AT3G48030, AT3G48060, AT3G48080, AT3G48120, AT3G48140, AT3G48185,
AT3G48195, AT3G48205, AT3G48208, AT3G48210, AT3G48230, AT3G48235, AT3G48240, AT3G48344, AT3G48370, AT3G48380, AT3G48400, AT3G48410, AT3G48425, AT3G48440, AT3G48450, AT3G48460, AT3G48480, AT3G48490, AT3G48515, AT3G48523, AT3G48526, AT3G48540, AT3G48550, AT3G48570, AT3G48600,
AT3G48660, AT3G48710, AT3G48760, AT3G48770, AT3G48790, AT3G48800, AT3G48810, AT3G48820, AT3G48830, AT3G48840, AT3G48860, AT3G48880, AT3G48900, AT3G48950, AT3G48970, AT3G48980, AT3G49000, AT3G49030, AT3G49055, AT3G49060, AT3G49070, AT3G49080, AT3G49115, AT3G49130, AT3G49140,
AT3G49160, AT3G49190, AT3G49200, AT3G49220, AT3G49230, AT3G49280, AT3G49307, AT3G49310, AT3G49320, AT3G49330, AT3G49340, AT3G49350, AT3G49400, AT3G49410, AT3G49420, AT3G49480, AT3G49490, AT3G49510, AT3G49520, AT3G49550, AT3G49551, AT3G49560, AT3G49630, AT3G49640, AT3G49645,
AT3G49650, AT3G49725, AT3G49730, AT3G49744, AT3G49770, AT3G49790, AT3G49800, AT3G49810, AT3G49820, AT3G49832, AT3G49880, AT3G49890, AT3G49900, AT3G49960, AT3G50022, AT3G50030, AT3G50040, AT3G50050, AT3G50120, AT3G50123, AT3G50130, AT3G50170, AT3G50190, AT3G50200, AT3G50210,
AT3G50230, AT3G50290, AT3G50301, AT3G50320, AT3G50337, AT3G50340, AT3G50370, AT3G50376, AT3G50380, AT3G50390, AT3G50400, AT3G50420, AT3G50520, AT3G50550, AT3G50570, AT3G50580, AT3G50590, AT3G50610, AT3G50620, AT3G50640, AT3G50680, AT3G50710, AT3G50751, AT3G50755, AT3G50825,
AT3G50835, AT3G50850, AT3G50860, AT3G50900, AT3G50925, AT3G50940, AT3G51010, AT3G51020, AT3G51050, AT3G51057, AT3G51070, AT3G51075, AT3G51090, AT3G51110, AT3G51120, AT3G51140, AT3G51150, AT3G51171, AT3G51180, AT3G51190, AT3G51220, AT3G51238, AT3G51250, AT3G51280, AT3G51320,
AT3G51330, AT3G51340, AT3G51350, AT3G51370, AT3G51400, AT3G51470, AT3G51500, AT3G51510, AT3G51530, AT3G51570, AT3G51580, AT3G51632, AT3G51670, AT3G51700, AT3G51710, AT3G51730, AT3G51750, AT3G51870, AT3G51890, AT3G51930, AT3G51940, AT3G51990, AT3G52003, AT3G52030, AT3G52050,
AT3G52070, AT3G52100, AT3G52105, AT3G52110, AT3G52120, AT3G52155, AT3G52210, AT3G52240, AT3G52250, AT3G52302, AT3G52320, AT3G52345, AT3G52350, AT3G52360, AT3G52440, AT3G52460, AT3G52470, AT3G52480, AT3G52490, AT3G52500, AT3G52520, AT3G52527, AT3G52530, AT3G52535, AT3G52550,
AT3G52565, AT3G52570, AT3G52630, AT3G52670, AT3G52690, AT3G52700, AT3G52705, AT3G52730, AT3G52740, AT3G52748, AT3G52760, AT3G52765, AT3G52790, AT3G52800, AT3G52830, AT3G52860, AT3G52870, AT3G52900, AT3G52920, AT3G52950, AT3G52955, AT3G52960, AT3G52980, AT3G52990, AT3G53010,
AT3G53040, AT3G53065, AT3G53100, AT3G53170, AT3G53190, AT3G53220, AT3G53235, AT3G53270, AT3G53310, AT3G53330, AT3G53360, AT3G53365, AT3G53380, AT3G53390, AT3G53400, AT3G53402, AT3G53430, AT3G53440, AT3G53470, AT3G53490, AT3G53550, AT3G53560, AT3G53580, AT3G53590, AT3G53600,
AT3G53611, AT3G53630, AT3G53680, AT3G53810, AT3G53820, AT3G53830, AT3G53840, AT3G53850, AT3G53890, AT3G53930, AT3G53940, AT3G53950, AT3G53960, AT3G53965, AT3G53970, AT3G53990, AT3G54040, AT3G54070, AT3G54080, AT3G54100, AT3G54130, AT3G54160, AT3G54190, AT3G54290, AT3G54440,
AT3G54460, AT3G54470, AT3G54500, AT3G54510, AT3G54530, AT3G54580, AT3G54625, AT3G54630, AT3G54680, AT3G54740, AT3G54750, AT3G54760, AT3G54780, AT3G54790, AT3G54800, AT3G54802, AT3G54804, AT3G54823, AT3G54830, AT3G54880, AT3G54910, AT3G54925, AT3G54930, AT3G54940, AT3G55020,
AT3G55050, AT3G55070, AT3G55080, AT3G55140, AT3G55160, AT3G55190, AT3G55230, AT3G55240, AT3G55252, AT3G55300, AT3G55310, AT3G55350, AT3G55390, AT3G55420, AT3G55430, AT3G55470, AT3G55520, AT3G55550, AT3G55566, AT3G55580, AT3G55605, AT3G55640, AT3G55646, AT3G55670, AT3G55680,
AT3G55700, AT3G55710, AT3G55720, AT3G55760, AT3G55780, AT3G55840, AT3G55870, AT3G55930, AT3G55940, AT3G55960, AT3G56010, AT3G56020, AT3G56030, AT3G56050, AT3G56080, AT3G56120, AT3G56130, AT3G56160, AT3G56180, AT3G56200, AT3G56210, AT3G56220, AT3G56250, AT3G56275, AT3G56277,
AT3G56310, AT3G56320, AT3G56330, AT3G56360, AT3G56408, AT3G56410, AT3G56420, AT3G56430, AT3G56470, AT3G56480, AT3G56510, AT3G56540, AT3G56550, AT3G56570, AT3G56590, AT3G56600, AT3G56670, AT3G56720, AT3G56740, AT3G56750, AT3G56760, AT3G56770, AT3G56780, AT3G56810, AT3G56830,
AT3G56870, AT3G56880, AT3G56900, AT3G56920, AT3G56930, AT3G57000, AT3G57010, AT3G57020, AT3G57060, AT3G57070, AT3G57072, AT3G57120, AT3G57157, AT3G57160, AT3G57170, AT3G57200, AT3G57220, AT3G57250, AT3G57310, AT3G57320, AT3G57350, AT3G57360, AT3G57370, AT3G57380, AT3G57400,
AT3G57420, AT3G57440, AT3G57460, AT3G57470, AT3G57480, AT3G57500, AT3G57540, AT3G57580, AT3G57586, AT3G57620, AT3G57630, AT3G57640, AT3G57680, AT3G57700, AT3G57720, AT3G57730, AT3G57780, AT3G57785, AT3G57790, AT3G57810, AT3G57830, AT3G57840, AT3G57854, AT3G57880, AT3G57890,
AT3G57900, AT3G57930, AT3G57940, AT3G57950, AT3G57970, AT3G57980, AT3G57990, AT3G58000, AT3G58030, AT3G58060, AT3G58080, AT3G58090, AT3G58110, AT3G58130, AT3G58140, AT3G58165, AT3G58180, AT3G58193, AT3G58196, AT3G58200, AT3G58220, AT3G58230, AT3G58240, AT3G58250, AT3G58280,
AT3G58300, AT3G58320, AT3G58330, AT3G58340, AT3G58360, AT3G58380, AT3G58390, AT3G58400, AT3G58410, AT3G58420, AT3G58430, AT3G58450, AT3G58480, AT3G58510, AT3G58530, AT3G58550, AT3G58570, AT3G58580, AT3G58590, AT3G58610, AT3G58630, AT3G58640, AT3G58660, AT3G58690, AT3G58700,
AT3G58720, AT3G58760, AT3G58770, AT3G58795, AT3G58800, AT3G58830, AT3G58860, AT3G58900, AT3G58910, AT3G58920, AT3G58930, AT3G58975, AT3G58980, AT3G59000, AT3G59020, AT3G59040, AT3G59068, AT3G59110, AT3G59120, AT3G59150, AT3G59160, AT3G59170, AT3G59180, AT3G59190, AT3G59210,
AT3G59230, AT3G59250, AT3G59260, AT3G59270, AT3G59300, AT3G59320, AT3G59340, AT3G59350, AT3G59390, AT3G59415, AT3G59430, AT3G59440, AT3G59490, AT3G59510, AT3G59570, AT3G59580, AT3G59610, AT3G59620, AT3G59630, AT3G59640, AT3G59650, AT3G59660, AT3G59670, AT3G59680, AT3G59750,
AT3G59765, AT3G59830, AT3G59845, AT3G59870, AT3G59890, AT3G59910, AT3G59940, AT3G59980, AT3G60050, AT3G60060, AT3G60080, AT3G60090, AT3G60110, AT3G60150, AT3G60164, AT3G60200, AT3G60210, AT3G60245, AT3G60260, AT3G60270, AT3G60290, AT3G60300, AT3G60320, AT3G60340, AT3G60370,
AT3G60380, AT3G60410, AT3G60420, AT3G60440, AT3G60450, AT3G60470, AT3G60480, AT3G60490, AT3G60520, AT3G60540, AT3G60580, AT3G60590, AT3G60610, AT3G60680, AT3G60690, AT3G60730, AT3G60760, AT3G60770, AT3G60790, AT3G60850, AT3G60860, AT3G60897, AT3G60910, AT3G60920, AT3G60960,
AT3G60961, AT3G60965, AT3G60980, AT3G61035, AT3G61090, AT3G61111, AT3G61118, AT3G61160, AT3G61170, AT3G61198, AT3G61210, AT3G61260, AT3G61280, AT3G61290, AT3G61300, AT3G61310, AT3G61320, AT3G61360, AT3G61370, AT3G61390, AT3G61400, AT3G61410, AT3G61490, AT3G61500, AT3G61610,
AT3G61660, AT3G61670, AT3G61678, AT3G61680, AT3G61690, AT3G61720, AT3G61723, AT3G61755, AT3G61763, AT3G61790, AT3G61800, AT3G61810, AT3G61826, AT3G61840, AT3G61898, AT3G61900, AT3G61950, AT3G61962, AT3G61980, AT3G62000, AT3G62010, AT3G62040, AT3G62060, AT3G62070, AT3G62080,
AT3G62110, AT3G62140, AT3G62200, AT3G62240, AT3G62245, AT3G62260, AT3G62270, AT3G62280, AT3G62310, AT3G62336, AT3G62350, AT3G62370, AT3G62380, AT3G62400, AT3G62422, AT3G62430, AT3G62450, AT3G62455, AT3G62490, AT3G62520, AT3G62529, AT3G62530, AT3G62570, AT3G62580, AT3G62590,
AT3G62620, AT3G62630, AT3G62640, AT3G62650, AT3G62710, AT3G62790, AT3G62810, AT3G62820, AT3G62840, AT3G62890, AT3G62900, AT3G62920, AT3G62930, AT3G62940, AT3G62950, AT3G62960, AT3G62970, AT3G62990, AT3G63003, AT3G63020, AT3G63040, AT3G63070, AT3G63095, AT3G63210, AT3G63233,
AT3G63240, AT3G63290, AT3G63320, AT3G63340, AT3G63400, AT3G63460, AT3G63480, AT3G66652, AT3G66654, AT4G00040, AT4G00070, AT4G00090, AT4G00160, AT4G00170, AT4G00225, AT4G00232, AT4G00250, AT4G00270, AT4G00300, AT4G00305, AT4G00320, AT4G00342, AT4G00356, AT4G00390, AT4G00467,
AT4G00500, AT4G00525, AT4G00560, AT4G00580, AT4G00585, AT4G00590, AT4G00600, AT4G00670, AT4G00695, AT4G00750, AT4G00752, AT4G00753, AT4G00755, AT4G00780, AT4G00872, AT4G00880, AT4G00890, AT4G00895, AT4G00905, AT4G00910, AT4G00940, AT4G00990, AT4G01000, AT4G01023, AT4G01030,
AT4G01040, AT4G01090, AT4G01140, AT4G01150, AT4G01170, AT4G01200, AT4G01210, AT4G01230, AT4G01240, AT4G01260, AT4G01270, AT4G01280, AT4G01290, AT4G01328, AT4G01330, AT4G01335, AT4G01340, AT4G01350, AT4G01355, AT4G01390, AT4G01400, AT4G01455, AT4G01516, AT4G01530, AT4G01535,
AT4G01570, AT4G01575, AT4G01580, AT4G01590, AT4G01600, AT4G01610, AT4G01640, AT4G01650, AT4G01671, AT4G01735, AT4G01740, AT4G01790, AT4G01810, AT4G01860, AT4G01865, AT4G01870, AT4G01880, AT4G01883, AT4G01895, AT4G01897, AT4G01915, AT4G01925, AT4G01960, AT4G01975, AT4G01990,
AT4G02000, AT4G02005, AT4G02010, AT4G02030, AT4G02055, AT4G02090, AT4G02100, AT4G02120, AT4G02140, AT4G02200, AT4G02210, AT4G02220, AT4G02300, AT4G02320, AT4G02325, AT4G02340, AT4G02370, AT4G02400, AT4G02405, AT4G02410, AT4G02420, AT4G02480, AT4G02540, AT4G02555, AT4G02580,
AT4G02610, AT4G02650, AT4G02655, AT4G02660, AT4G02715, AT4G02733, AT4G02740, AT4G02750, AT4G02800, AT4G02820, AT4G02840, AT4G02850, AT4G02860, AT4G02870, AT4G02880, AT4G02910, AT4G02930, AT4G02940, AT4G03000, AT4G03010, AT4G03020, AT4G03030, AT4G03038, AT4G03063, AT4G03090,
AT4G03100, AT4G03113, AT4G03115, AT4G03120, AT4G03130, AT4G03135, AT4G03140, AT4G03165, AT4G03200, AT4G03220, AT4G03230, AT4G03250, AT4G03260, AT4G03340, AT4G03364, AT4G03370, AT4G03376, AT4G03380, AT4G03405, AT4G03420, AT4G03437, AT4G03440, AT4G03450, AT4G03470, AT4G03480,
AT4G03490, AT4G03505, AT4G03540, AT4G03565, AT4G03570, AT4G03590, AT4G03600, AT4G03610, AT4G03640, AT4G03695, AT4G03720, AT4G03730, AT4G03740, AT4G03800, AT4G03811, AT4G03823, AT4G03824, AT4G03827, AT4G03876, AT4G03890, AT4G03920, AT4G03965, AT4G04050, AT4G04077, AT4G04110,
AT4G04145, AT4G04167, AT4G04190, AT4G04200, AT4G04250, AT4G04276, AT4G04280, AT4G04293, AT4G04296, AT4G04300, AT4G04313, AT4G04315, AT4G04316, AT4G04360, AT4G04390, AT4G04392, AT4G04404, AT4G04407, AT4G04410, AT4G04420, AT4G04460, AT4G04480, AT4G04520, AT4G04525, AT4G04547,
AT4G04550, AT4G04560, AT4G04614, AT4G04630, AT4G04660, AT4G04680, AT4G04690, AT4G04692, AT4G04693, AT4G04730, AT4G04745, AT4G04750, AT4G04760, AT4G04880, AT4G04940, AT4G04957, AT4G04960, AT4G04972, AT4G05018, AT4G05030, AT4G05040, AT4G05049, AT4G05091, AT4G05095, AT4G05136,
AT4G05145, AT4G05150, AT4G05160, AT4G05170, AT4G05220, AT4G05240, AT4G05250, AT4G05260, AT4G05265, AT4G05270, AT4G05310, AT4G05340, AT4G05360, AT4G05400, AT4G05430, AT4G05475, AT4G05500, AT4G05540, AT4G05581, AT4G05582, AT4G05584, AT4G05585, AT4G05586, AT4G05587, AT4G05590,
AT4G05620, AT4G05630, AT4G05631, AT4G05635, AT4G06477, AT4G06480, AT4G06491, AT4G06496, AT4G06498, AT4G06499, AT4G06502, AT4G06521, AT4G06530, AT4G06536, AT4G06538, AT4G06546, AT4G06547, AT4G06548, AT4G06549, AT4G06552, AT4G06568, AT4G06590, AT4G06594, AT4G06595, AT4G06596,
AT4G06597, AT4G06598, AT4G06600, AT4G06601, AT4G06608, AT4G06609, AT4G06613, AT4G06629, AT4G06630, AT4G06635, AT4G06636, AT4G06638, AT4G06642, AT4G06646, AT4G06648, AT4G06658, AT4G06670, AT4G06674, AT4G06682, AT4G06688, AT4G06692, AT4G06701, AT4G06750, AT4G07330, AT4G07336,
AT4G07339, AT4G07340, AT4G07408, AT4G07415, AT4G07458, AT4G07480, AT4G07496, AT4G07510, AT4G07515, AT4G07516, AT4G07526, AT4G07580, AT4G07583, AT4G07600, AT4G07662, AT4G07666, AT4G07720, AT4G07725, AT4G07742, AT4G07770, AT4G07786, AT4G07790, AT4G07795, AT4G07803, AT4G07806,
AT4G07810, AT4G07840, AT4G07862, AT4G07915, AT4G07920, AT4G07932, AT4G07934, AT4G07935, AT4G07938, AT4G07965, AT4G07990, AT4G08020, AT4G08022, AT4G08028, AT4G08032, AT4G08033, AT4G08035, AT4G08038, AT4G08039, AT4G08050, AT4G08053, AT4G08056, AT4G08074, AT4G08076, AT4G08090,
AT4G08098, AT4G08099, AT4G08101, AT4G08106, AT4G08107, AT4G08110, AT4G08130, AT4G08134, AT4G08136, AT4G08145, AT4G08151, AT4G08160, AT4G08170, AT4G08176, AT4G08200, AT4G08210, AT4G08220, AT4G08230, AT4G08240, AT4G08267, AT4G08275, AT4G08280, AT4G08336, AT4G08340, AT4G08345,
AT4G08347, AT4G08351, AT4G08360, AT4G08375, AT4G08406, AT4G08430, AT4G08450, AT4G08455, AT4G08460, AT4G08490, AT4G08510, AT4G08520, AT4G08530, AT4G08540, AT4G08550, AT4G08555, AT4G08570, AT4G08598, AT4G08610, AT4G08645, AT4G08670, AT4G08692, AT4G08695, AT4G08740, AT4G08780,
AT4G08830, AT4G08850, AT4G08867, AT4G08868, AT4G08878, AT4G08910, AT4G08940, AT4G08945, AT4G08949, AT4G08960, AT4G08967, AT4G08970, AT4G08995, AT4G09060, AT4G09120, AT4G09130, AT4G09143, AT4G09150, AT4G09190, AT4G09300, AT4G09340, AT4G09360, AT4G09425, AT4G09480, AT4G09490,
AT4G09500, AT4G09520, AT4G09530, AT4G09540, AT4G09560, AT4G09580, AT4G09584, AT4G09620, AT4G09630, AT4G09640, AT4G09647, AT4G09690, AT4G09750, AT4G09760, AT4G09770, AT4G09780, AT4G09790, AT4G09810, AT4G09830, AT4G09840, AT4G09850, AT4G09870, AT4G09880, AT4G09920, AT4G09930,
AT4G09940, AT4G09950, AT4G09970, AT4G09987, AT4G10000, AT4G10010, AT4G10050, AT4G10060, AT4G10070, AT4G10080, AT4G10130, AT4G10140, AT4G10150, AT4G10201, AT4G10210, AT4G10220, AT4G10280, AT4G10290, AT4G10320, AT4G10330, AT4G10370, AT4G10400, AT4G10410, AT4G10414, AT4G10430,
AT4G10440, AT4G10460, AT4G10465, AT4G10470, AT4G10490, AT4G10500, AT4G10507, AT4G10510, AT4G10540, AT4G10550, AT4G10596, AT4G10603, AT4G10630, AT4G10695, AT4G10720, AT4G10730, AT4G10750, AT4G10790, AT4G10810, AT4G10815, AT4G10820, AT4G10890, AT4G10910, AT4G10950, AT4G10955,
AT4G10970, AT4G10980, AT4G10990, AT4G11000, AT4G11030, AT4G11040, AT4G11175, AT4G11177, AT4G11190, AT4G11200, AT4G11211, AT4G11230, AT4G11270, AT4G11290, AT4G11300, AT4G11340, AT4G11355, AT4G11380, AT4G11385, AT4G11393, AT4G11400, AT4G11410, AT4G11540, AT4G11550, AT4G11570,
AT4G11580, AT4G11642, AT4G11670, AT4G11680, AT4G11710, AT4G11730, AT4G11745, AT4G11750, AT4G11790, AT4G11800, AT4G11810, AT4G11860, AT4G11870, AT4G11930, AT4G11950, AT4G11970, AT4G11990, AT4G12000, AT4G12005, AT4G12010, AT4G12050, AT4G12065, AT4G12070, AT4G12090, AT4G12100,
AT4G12115, AT4G12130, AT4G12135, AT4G12170, AT4G12180, AT4G12200, AT4G12220, AT4G12240, AT4G12260, AT4G12334, AT4G12360, AT4G12405, AT4G12410, AT4G12450, AT4G12490, AT4G12500, AT4G12530, AT4G12545, AT4G12580, AT4G12590, AT4G12617, AT4G12650, AT4G12670, AT4G12680, AT4G12700,
AT4G12740, AT4G12760, AT4G12790, AT4G12810, AT4G12820, AT4G12830, AT4G12840, AT4G12930, AT4G12980, AT4G13000, AT4G13010, AT4G13030, AT4G13050, AT4G13060, AT4G13100, AT4G13110, AT4G13120, AT4G13130, AT4G13150, AT4G13160, AT4G13190, AT4G13200, AT4G13210, AT4G13230, AT4G13263,
AT4G13265, AT4G13266, AT4G13360, AT4G13370, AT4G13400, AT4G13470, AT4G13495, AT4G13500, AT4G13505, AT4G13550, AT4G13575, AT4G13580, AT4G13590, AT4G13611, AT4G13615, AT4G13620, AT4G13650, AT4G13710, AT4G13720, AT4G13760, AT4G13780, AT4G13800, AT4G13820, AT4G13840, AT4G13860,
AT4G13885, AT4G13918, AT4G13955, AT4G13965, AT4G13968, AT4G13970, AT4G13992, AT4G14000, AT4G14020, AT4G14090, AT4G14100, AT4G14120, AT4G14160, AT4G14165, AT4G14190, AT4G14200, AT4G14226, AT4G14240, AT4G14250, AT4G14251, AT4G14260, AT4G14272, AT4G14276, AT4G14280, AT4G14300,
AT4G14305, AT4G14330, AT4G14342, AT4G14345, AT4G14350, AT4G14358, AT4G14360, AT4G14368, AT4G14370, AT4G14385, AT4G14460, AT4G14470, AT4G14480, AT4G14490, AT4G14500, AT4G14530, AT4G14548, AT4G14620, AT4G14622, AT4G14720, AT4G14730, AT4G14740, AT4G14743, AT4G14780, AT4G14805,
AT4G14819, AT4G14820, AT4G14840, AT4G14900, AT4G14905, AT4G14920, AT4G14970, AT4G14980, AT4G15010, AT4G15030, AT4G15040, AT4G15050, AT4G15053, AT4G15060, AT4G15061, AT4G15070, AT4G15075, AT4G15080, AT4G15120, AT4G15160, AT4G15165, AT4G15240, AT4G15270, AT4G15420, AT4G15430,
AT4G15470, AT4G15475, AT4G15520, AT4G15590, AT4G15610, AT4G15630, AT4G15640, AT4G15660, AT4G15670, AT4G15680, AT4G15690, AT4G15700, AT4G15710, AT4G15715, AT4G15720, AT4G15740, AT4G15790, AT4G15810, AT4G15820, AT4G15830, AT4G15840, AT4G15885, AT4G15890, AT4G15953, AT4G15955,
AT4G15975, AT4G15980, AT4G15990, AT4G16000, AT4G16008, AT4G16010, AT4G16030, AT4G16050, AT4G16060, AT4G16070, AT4G16080, AT4G16140, AT4G16141, AT4G16146, AT4G16150, AT4G16155, AT4G16165, AT4G16200, AT4G16230, AT4G16235, AT4G16267, AT4G16330, AT4G16355, AT4G16380, AT4G16400,
AT4G16430, AT4G16470, AT4G16475, AT4G16490, AT4G16500, AT4G16530, AT4G16563, AT4G16610, AT4G16630, AT4G16640, AT4G16650, AT4G16660, AT4G16670, AT4G16680, AT4G16745, AT4G16748, AT4G16765, AT4G16770, AT4G16790, AT4G16807, AT4G16810, AT4G16835, AT4G16870, AT4G16892, AT4G16915,
AT4G16935, AT4G16980, AT4G17000, AT4G17020, AT4G17070, AT4G17100, AT4G17140, AT4G17150, AT4G17180, AT4G17215, AT4G17270, AT4G17280, AT4G17310, AT4G17350, AT4G17360, AT4G17370, AT4G17390, AT4G17410, AT4G17420, AT4G17430, AT4G17440, AT4G17483, AT4G17505, AT4G17565, AT4G17580,
AT4G17585, AT4G17610, AT4G17616, AT4G17620, AT4G17650, AT4G17660, AT4G17670, AT4G17680, AT4G17690, AT4G17700, AT4G17718, AT4G17740, AT4G17765, AT4G17790, AT4G17800, AT4G17810, AT4G17830, AT4G17840, AT4G17850, AT4G17860, AT4G17900, AT4G17908, AT4G17914, AT4G17920, AT4G17940,
AT4G17960, AT4G17975, AT4G17990, AT4G17998, AT4G18030, AT4G18060, AT4G18080, AT4G18090, AT4G18100, AT4G18180, AT4G18205, AT4G18220, AT4G18250, AT4G18255, AT4G18280, AT4G18282, AT4G18310, AT4G18335, AT4G18340, AT4G18372, AT4G18375, AT4G18380, AT4G18395, AT4G18425, AT4G18440,
AT4G18460, AT4G18465, AT4G18490, AT4G18500, AT4G18520, AT4G18530, AT4G18540, AT4G18570, AT4G18580, AT4G18596, AT4G18630, AT4G18660, AT4G18670, AT4G18692, AT4G18725, AT4G18740, AT4G18815, AT4G18820, AT4G18823, AT4G18840, AT4G18850, AT4G18870, AT4G18900, AT4G18905, AT4G18920,
AT4G18930, AT4G18940, AT4G18950, AT4G18970, AT4G18975, AT4G19006, AT4G19010, AT4G19045, AT4G19050, AT4G19060, AT4G19070, AT4G19110, AT4G19112, AT4G19130, AT4G19140, AT4G19150, AT4G19160, AT4G19180, AT4G19190, AT4G19191, AT4G19200, AT4G19220, AT4G19239, AT4G19370, AT4G19380,
AT4G19390, AT4G19400, AT4G19410, AT4G19420, AT4G19430, AT4G19440, AT4G19460, AT4G19470, AT4G19500, AT4G19510, AT4G19520, AT4G19550, AT4G19570, AT4G19580, AT4G19620, AT4G19630, AT4G19645, AT4G19670, AT4G19720, AT4G19740, AT4G19750, AT4G19800, AT4G19820, AT4G19830, AT4G19860,
AT4G19880, AT4G19890, AT4G19900, AT4G19910, AT4G19925, AT4G19930, AT4G19940, AT4G19950, AT4G19970, AT4G19980, AT4G20000, AT4G20006, AT4G20040, AT4G20080, AT4G20095, AT4G20150, AT4G20160, AT4G20200, AT4G20210, AT4G20220, AT4G20230, AT4G20290, AT4G20310, AT4G20320, AT4G20325,
AT4G20330, AT4G20350, AT4G20362, AT4G20365, AT4G20420, AT4G20430, AT4G20460, AT4G20480, AT4G20770, AT4G20790, AT4G20800, AT4G20810, AT4G20820, AT4G20840, AT4G20860, AT4G20880, AT4G20920, AT4G20930, AT4G20970, AT4G20980, AT4G21060, AT4G21110, AT4G21192, AT4G21215, AT4G21216,
AT4G21250, AT4G21260, AT4G21310, AT4G21323, AT4G21360, AT4G21363, AT4G21420, AT4G21445, AT4G21460, AT4G21500, AT4G21630, AT4G21640, AT4G21650, AT4G21660, AT4G21700, AT4G21705, AT4G21720, AT4G21740, AT4G21745, AT4G21770, AT4G21780, AT4G21820, AT4G21865, AT4G21870, AT4G21880,
AT4G21890, AT4G21895, AT4G21902, AT4G21903, AT4G21910, AT4G21950, AT4G21970, AT4G22000, AT4G22020, AT4G22030, AT4G22040, AT4G22050, AT4G22120, AT4G22165, AT4G22170, AT4G22180, AT4G22185, AT4G22190, AT4G22214, AT4G22240, AT4G22250, AT4G22265, AT4G22290, AT4G22360, AT4G22380,
AT4G22410, AT4G22430, AT4G22440, AT4G22470, AT4G22513, AT4G22530, AT4G22545, AT4G22560, AT4G22580, AT4G22592, AT4G22610, AT4G22620, AT4G22650, AT4G22660, AT4G22753, AT4G22760, AT4G22790, AT4G22800, AT4G22820, AT4G22830, AT4G22840, AT4G22850, AT4G22860, AT4G22870, AT4G22900,
AT4G22940, AT4G22960, AT4G22980, AT4G23000, AT4G23030, AT4G23050, AT4G23090, AT4G23120, AT4G23205, AT4G23271, AT4G23340, AT4G23364, AT4G23390, AT4G23432, AT4G23440, AT4G23460, AT4G23490, AT4G23500, AT4G23510, AT4G23520, AT4G23530, AT4G23540, AT4G23580, AT4G23620, AT4G23635,
AT4G23670, AT4G23730, AT4G23740, AT4G23760, AT4G23770, AT4G23820, AT4G23840, AT4G23860, AT4G23870, AT4G23885, AT4G23895, AT4G23900, AT4G23910, AT4G23950, AT4G23970, AT4G24015, AT4G24025, AT4G24060, AT4G24070, AT4G24110, AT4G24160, AT4G24170, AT4G24231, AT4G24265, AT4G24290,
AT4G24300, AT4G24320, AT4G24330, AT4G24420, AT4G24430, AT4G24440, AT4G24480, AT4G24530, AT4G24550, AT4G24590, AT4G24630, AT4G24652, AT4G24700, AT4G24710, AT4G24730, AT4G24780, AT4G24790, AT4G24805, AT4G24810, AT4G24830, AT4G24860, AT4G24880, AT4G24910, AT4G24920, AT4G24950,
AT4G24970, AT4G24977, AT4G25070, AT4G25150, AT4G25160, AT4G25170, AT4G25180, AT4G25210, AT4G25225, AT4G25235, AT4G25250, AT4G25290, AT4G25315, AT4G25320, AT4G25370, AT4G25400, AT4G25410, AT4G25510, AT4G25585, AT4G25610, AT4G25620, AT4G25635, AT4G25660, AT4G25680, AT4G25690,
AT4G25740, AT4G25770, AT4G25830, AT4G25835, AT4G25845, AT4G25870, AT4G25885, AT4G25890, AT4G25920, AT4G25930, AT4G25940, AT4G26005, AT4G26095, AT4G26130, AT4G26180, AT4G26190, AT4G26210, AT4G26230, AT4G26255, AT4G26280, AT4G26340, AT4G26350, AT4G26365, AT4G26370, AT4G26380,
AT4G26390, AT4G26400, AT4G26410, AT4G26450, AT4G26480, AT4G26540, AT4G26550, AT4G26555, AT4G26582, AT4G26620, AT4G26630, AT4G26650, AT4G26660, AT4G26670, AT4G26680, AT4G26701, AT4G26710, AT4G26800, AT4G26810, AT4G26820, AT4G26830, AT4G26910, AT4G26940, AT4G26950, AT4G26960,
AT4G26965, AT4G26980, AT4G26990, AT4G27020, AT4G27050, AT4G27090, AT4G27100, AT4G27120, AT4G27130, AT4G27220, AT4G27240, AT4G27250, AT4G27270, AT4G27290, AT4G27300, AT4G27340, AT4G27350, AT4G27415, AT4G27435, AT4G27480, AT4G27510, AT4G27580, AT4G27590, AT4G27610, AT4G27620,
AT4G27640, AT4G27660, AT4G27700, AT4G27720, AT4G27840, AT4G27850, AT4G27852, AT4G27870, AT4G27880, AT4G27885, AT4G27900, AT4G27980, AT4G28005, AT4G28080, AT4G28085, AT4G28088, AT4G28140, AT4G28150, AT4G28170, AT4G28181, AT4G28230, AT4G28240, AT4G28260, AT4G28310, AT4G28330,
AT4G28340, AT4G28350, AT4G28362, AT4G28380, AT4G28400, AT4G28430, AT4G28440, AT4G28450, AT4G28550, AT4G28570, AT4G28650, AT4G28652, AT4G28670, AT4G28690, AT4G28703, AT4G28706, AT4G28770, AT4G28790, AT4G28800, AT4G28811, AT4G28815, AT4G28830, AT4G28840, AT4G28890, AT4G28900,
AT4G28960, AT4G29090, AT4G29100, AT4G29103, AT4G29120, AT4G29200, AT4G29240, AT4G29250, AT4G29260, AT4G29270, AT4G29310, AT4G29360, AT4G29390, AT4G29420, AT4G29480, AT4G29490, AT4G29520, AT4G29560, AT4G29590, AT4G29610, AT4G29650, AT4G29680, AT4G29690, AT4G29710, AT4G29750,
AT4G29780, AT4G29790, AT4G29850, AT4G29870, AT4G29890, AT4G29905, AT4G29920, AT4G29930, AT4G29950, AT4G29970, AT4G30020, AT4G30030, AT4G30040, AT4G30050, AT4G30060, AT4G30072, AT4G30100, AT4G30130, AT4G30150, AT4G30170, AT4G30180, AT4G30230, AT4G30240, AT4G30250, AT4G30260,
AT4G30350, AT4G30370, AT4G30390, AT4G30400, AT4G30410, AT4G30450, AT4G30460, AT4G30470, AT4G30490, AT4G30540, AT4G30640, AT4G30670, AT4G30740, AT4G30770, AT4G30780, AT4G30790, AT4G30800, AT4G30820, AT4G30825, AT4G30830, AT4G30840, AT4G30845, AT4G30872, AT4G30880, AT4G30900,
AT4G30910, AT4G30940, AT4G30970, AT4G30975, AT4G30990, AT4G30993, AT4G31000, AT4G31010, AT4G31060, AT4G31070, AT4G31080, AT4G31100, AT4G31110, AT4G31115, AT4G31130, AT4G31136, AT4G31140, AT4G31190, AT4G31196, AT4G31230, AT4G31240, AT4G31248, AT4G31250, AT4G31265, AT4G31310,
AT4G31320, AT4G31330, AT4G31340, AT4G31350, AT4G31355, AT4G31398, AT4G31420, AT4G31440, AT4G31441, AT4G31450, AT4G31460, AT4G31470, AT4G31480, AT4G31490, AT4G31510, AT4G31530, AT4G31570, AT4G31620, AT4G31630, AT4G31650, AT4G31660, AT4G31680, AT4G31740, AT4G31760, AT4G31790,
AT4G31805, AT4G31810, AT4G31830, AT4G31880, AT4G31930, AT4G31980, AT4G31985, AT4G32000, AT4G32020, AT4G32030, AT4G32050, AT4G32060, AT4G32100, AT4G32110, AT4G32130, AT4G32140, AT4G32160, AT4G32175, AT4G32230, AT4G32265, AT4G32270, AT4G32272, AT4G32285, AT4G32290, AT4G32295,
AT4G32330, AT4G32340, AT4G32342, AT4G32350, AT4G32375, AT4G32378, AT4G32420, AT4G32440, AT4G32460, AT4G32470, AT4G32475, AT4G32480, AT4G32510, AT4G32530, AT4G32560, AT4G32600, AT4G32620, AT4G32630, AT4G32640, AT4G32670, AT4G32680, AT4G32700, AT4G32750, AT4G32760, AT4G32765,
AT4G32785, AT4G32790, AT4G32800, AT4G32820, AT4G32860, AT4G32870, AT4G32915, AT4G32920, AT4G32950, AT4G33040, AT4G33060, AT4G33070, AT4G33080, AT4G33100, AT4G33130, AT4G33140, AT4G33145, AT4G33150, AT4G33160, AT4G33180, AT4G33290, AT4G33380, AT4G33390, AT4G33400, AT4G33420,
AT4G33480, AT4G33490, AT4G33540, AT4G33550, AT4G33620, AT4G33625, AT4G33660, AT4G33690, AT4G33700, AT4G33710, AT4G33720, AT4G33730, AT4G33740, AT4G33770, AT4G33780, AT4G33800, AT4G33810, AT4G33820, AT4G33830, AT4G33840, AT4G33850, AT4G33865, AT4G33870, AT4G33890, AT4G33900,
AT4G33905, AT4G33910, AT4G33945, AT4G33960, AT4G33970, AT4G33980, AT4G33985, AT4G34035, AT4G34065, AT4G34080, AT4G34103, AT4G34140, AT4G34170, AT4G34180, AT4G34220, AT4G34280, AT4G34310, AT4G34330, AT4G34332, AT4G34360, AT4G34380, AT4G34400, AT4G34419, AT4G34420, AT4G34450,
AT4G34480, AT4G34550, AT4G34560, AT4G34588, AT4G34600, AT4G34630, AT4G34670, AT4G34750, AT4G34770, AT4G34810, AT4G34880, AT4G34881, AT4G34910, AT4G34920, AT4G34950, AT4G34960, AT4G35025, AT4G35030, AT4G35080, AT4G35110, AT4G35120, AT4G35130, AT4G35170, AT4G35220, AT4G35240,
AT4G35270, AT4G35320, AT4G35360, AT4G35380, AT4G35410, AT4G35430, AT4G35500, AT4G35510, AT4G35530, AT4G35540, AT4G35589, AT4G35655, AT4G35660, AT4G35680, AT4G35690, AT4G35710, AT4G35750, AT4G35785, AT4G35810, AT4G35820, AT4G35850, AT4G35870, AT4G35880, AT4G35905, AT4G35910,
AT4G36000, AT4G36010, AT4G36032, AT4G36052, AT4G36080, AT4G36090, AT4G36105, AT4G36140, AT4G36170, AT4G36180, AT4G36210, AT4G36230, AT4G36270, AT4G36390, AT4G36420, AT4G36430, AT4G36440, AT4G36470, AT4G36510, AT4G36515, AT4G36520, AT4G36530, AT4G36550, AT4G36560, AT4G36580
